Regulator: Zbtb39 (zinc finger and BTB domain containing 39)
Species: Mus musculus
Database: RegNetwork

Targets (3):
- Asb15 (ankyrin repeat and SOCS box-containing 15)
- Zdhhc13 (zinc finger, DHHC domain containing 13)
- Polr3e (polymerase (RNA) III (DNA directed) polypeptide E)
